Organism: Mus musculus
Source: miEAA, miRTarBase mature

microRNAs (2):
- mmu-miR-1903
- mmu-miR-879-5p

microRNA set: Sec14l3
